scnn1g
Homo sapiens, Harmonizome dataset GeneRIF Biological Term Annotations

sodium channel, non voltage gated 1 gamma subunit. Nonvoltage-gated, amiloride-sensitive, sodium channels control fluid and electrolyte transport across epithelia in many organs. These channels are heteromeric complexes consisting of 3 subunits: alpha, beta, and gamma. This gene encodes the gamma subunit, and mutations in this gene have been associated with Liddle syndrome. [provided by RefSeq, Apr 2009] (NCBI Entrez Gene Database, 6340)

Set type: biological term
Association: gene-biological term associations from literature-supported statements describing functions of genes
Measurement: association by literature curation

Genes (2):
- SCNN1B (sodium channel epithelial 1 subunit beta)
- SCNN1G (sodium channel epithelial 1 subunit gamma)
